SCD
Homo sapiens, Harmonizome dataset Pathway Commons Protein-Protein Interactions

stearoyl-CoA desaturase (delta-9-desaturase). This gene encodes an enzyme involved in fatty acid biosynthesis, primarily the synthesis of oleic acid. Transcripts of approximately 3.9 and 5.2 kb, differing only by alternative polyadenlyation signals, have been detected. A gene encoding a similar enzyme is located on chromosome 4 and a pseudogene of this gene is located on chromosome 17. [provided by RefSeq, Feb 2012] (NCBI Entrez Gene Database, 6319)

Link: http://www.ncbi.nlm.nih.gov/gene/6319
Set type: interacting protein
Association: protein-protein associations from low-throughput or high-throughput protein-protein interaction data
Measurement: association by data aggregation

Genes (130):
- ACADS (acyl-CoA dehydrogenase short chain)
- ADGRF5 (adhesion G protein-coupled receptor F5)
- AFG3L2 (AFG3 like matrix AAA peptidase subunit 2)
- AGPAT5 (1-acylglycerol-3-phosphate O-acyltransferase 5)
- AHCTF1 (AT-hook containing transcription factor 1)
- AKAP8 (A-kinase anchoring protein 8)
- ALB (albumin)
- ALPI (alkaline phosphatase, intestinal)
- APP (amyloid beta precursor protein)
- ATAD3A (ATPase family AAA domain containing 3A)
- ATP1A1 (ATPase Na+/K+ transporting subunit alpha 1)
- ATP2A2 (ATPase sarcoplasmic/endoplasmic reticulum Ca2+ transporting 2)
- CCDC9 (coiled-coil domain containing 9)
- CEBPZ (CCAAT enhancer binding protein zeta)
- CLASP1 (cytoplasmic linker associated protein 1)
- CPT1A (carnitine palmitoyltransferase 1A)
- CTNNA1 (catenin alpha 1)
- CTNNB1 (catenin beta 1)
- CYB5A (cytochrome b5 type A)
- DDB1 (damage specific DNA binding protein 1)
- DDX21 (DExD-box helicase 21)
- DDX41 (DEAD-box helicase 41)
- DHCR7 (7-dehydrocholesterol reductase)
- DHX33 (DEAH-box helicase 33)
- DHX9 (DExH-box helicase 9)
- DOCK8 (dedicator of cytokinesis 8)
- E2F1 (E2F transcription factor 1)
- E2F3 (E2F transcription factor 3)
- EEF1A1 (eukaryotic translation elongation factor 1 alpha 1)
- EFTUD2 (elongation factor Tu GTP binding domain containing 2)
- ELAVL1 (ELAV like RNA binding protein 1)
- ENOX2 (ecto-NOX disulfide-thiol exchanger 2)
- GPAM (glycerol-3-phosphate acyltransferase, mitochondrial)
- GPD2 (glycerol-3-phosphate dehydrogenase 2)
- GTPBP2 (GTP binding protein 2)
- HADHA (hydroxyacyl-CoA dehydrogenase trifunctional multienzyme complex subunit alpha)
- HELLS (helicase, lymphoid specific)
- HLTF (helicase like transcription factor)
- HNF4A (hepatocyte nuclear factor 4 alpha)
- HNRNPU (heterogeneous nuclear ribonucleoprotein U)
- HSPA5 (heat shock protein family A (Hsp70) member 5)
- HSPA6 (heat shock protein family A (Hsp70) member 6)
- HSPA9 (heat shock protein family A (Hsp70) member 9)
- IMMT (inner membrane mitochondrial protein)
- IMPA1 (inositol monophosphatase 1)
- INTS3 (integrator complex subunit 3)
- INTS5 (integrator complex subunit 5)
- INTS6 (integrator complex subunit 6)
- ITGB1 (integrin subunit beta 1)
- KAT2A (lysine acetyltransferase 2A)
- KDM1A (lysine demethylase 1A)
- KRT1 (keratin 1)
- KRT14 (keratin 14)
- KRT9 (keratin 9)
- L3MBTL3 (L3MBTL histone methyl-lysine binding protein 3)
- LBR (lamin B receptor)
- LMNA (lamin A/C)
- LRPPRC (leucine rich pentatricopeptide repeat containing)
- MATR3 (matrin 3)
- MAX (MYC associated transcriptional regulator X)
- MSH2 (mutS homolog 2)
- MSH6 (mutS homolog 6)
- MYBBP1A (MYB binding protein 1a)
- MYC (MYC proto-oncogene, bHLH transcription factor)
- MYO1B (myosin IB)
- MYO1C (myosin IC)
- MYO6 (myosin VI)
- NAT10 (N-acetyltransferase 10)
- NCAPG (non-SMC condensin I complex subunit G)
- NDUFS1 (NADH:ubiquinone oxidoreductase core subunit S1)
- NEDD4L (NEDD4 like E3 ubiquitin protein ligase)
- NOC2L (NOC2 like nucleolar associated transcriptional repressor)
- NOLC1 (nucleolar and coiled-body phosphoprotein 1)
- NOTCH3 (notch receptor 3)
- NPLOC4 (NPL4 homolog, ubiquitin recognition factor)
- NUCLEOLIN (nucleolin multifunctional protein)
- NUMA1 (nuclear mitotic apparatus protein 1)
- NUP205 (nucleoporin 205)
- NUP93 (nucleoporin 93)
- NUP98 (nucleoporin 98 and 96 precursor)
- PARP1 (poly(ADP-ribose) polymerase 1)
- PCLO (piccolo presynaptic cytomatrix protein)
- PGAP1 (post-GPI attachment to proteins inositol deacylase 1)
- PMM1 (phosphomannomutase 1)
- POLG (DNA polymerase gamma, catalytic subunit)
- PRKDC (protein kinase, DNA-activated, catalytic subunit)
- RAB13 (RAB13, member RAS oncogene family)
- RB1 (RB transcriptional corepressor 1)
- RBSN (rabenosyn, RAB effector)
- RFC1 (replication factor C subunit 1)
- RHOT1 (ras homolog family member T1)
- RHOT2 (ras homolog family member T2)
- RPS27L (ribosomal protein S27 like)
- RPS3 (ribosomal protein S3)
- SEC61A1 (SEC61 translocon subunit alpha 1)
- SFMBT1 (Scm like with four mbt domains 1)
- SHOC2 (SHOC2 leucine rich repeat scaffold protein)
- SLC16A3 (solute carrier family 16 member 3)
- SLC25A10 (solute carrier family 25 member 10)
- SLC25A3 (solute carrier family 25 member 3)
- SLC25A4 (solute carrier family 25 member 4)
- SLC25A5 (solute carrier family 25 member 5)
- SLC25A6 (solute carrier family 25 member 6)
- SLC27A4 (solute carrier family 27 member 4)
- SLC2A1 (solute carrier family 2 member 1)
- SMARCA1 (SNF2 related chromatin remodeling ATPase 1)
- SMPD4 (sphingomyelin phosphodiesterase 4)
- SP1 (Sp1 transcription factor)
- STT3A (STT3 oligosaccharyltransferase complex catalytic subunit A)
- SUN2 (Sad1 and UNC84 domain containing 2)
- TAF1 (TATA-box binding protein associated factor 1)
- TCERG1 (transcription elongation regulator 1)
- TCF7L2 (transcription factor 7 like 2)
- TECR (trans-2,3-enoyl-CoA reductase)
- TFRC (transferrin receptor)
- TMEM33 (transmembrane protein 33)
- TNXB (tenascin XB)
- TRIM23 (tripartite motif containing 23)
- TRIM28 (tripartite motif containing 28)
- TRRAP (transformation/transcription domain associated protein)
- UBA52 (ubiquitin A-52 residue ribosomal protein fusion product 1)
- UBC (ubiquitin C)
- VCP (valosin containing protein)
- WRN (WRN RecQ like helicase)
- XRCC5 (X-ray repair cross complementing 5)
- XRCC6 (X-ray repair cross complementing 6)
- ZBED4 (zinc finger BED-type containing 4)
- ZC3H11A (zinc finger CCCH-type containing 11A)
- ZNF148 (zinc finger protein 148)
- ZNF300 (zinc finger protein 300)
